Disease: epidermal appendage tumor
Species: Rattus norvegicus
Database: Rat Genome Database disease ontology annotations
Identifier: DOID:2433
Synonyms: neoplasm of skin with adnexal differentiation; neoplasm of the skin appendage; skin appendage tumour
Parent terms: is a skin benign neoplasm
Evidence codes: ISS sequence or structural similarity

Genes annotated directly (1):
- Tmem207 (transmembrane protein 207): ISS from MouseDO
